# TRAMP-dependent tRNA surveillance pathway

Organism: Saccharomyces cerevisiae S288C
Source: Gene Ontology annotations
Aspect: biological process
Evidence codes: IBA biological aspect of ancestor; IDA direct assay; IEA electronic annotation; IGI genetic interaction; IMP mutant phenotype

A nuclear tRNA surveillance pathway, dependent on the TRAMP exosome adaptor and the nuclear exosome.

Genes annotated directly (16):
- CSL4 (exosome non-catalytic core subunit CSL4): involved in, IDA PMID:15828860; IDA PMID:15935758; IDA PMID:17643380
- RRP42 (exosome non-catalytic core subunit RRP42): involved in, IDA PMID:15828860; IDA PMID:17643380; IBA; IEA
- AIR2 (TRAMP complex RNA-binding subunit): involved in, IDA PMID:15828860; IDA PMID:15935758; IDA PMID:17643380; IBA
- MTR3 (exosome non-catalytic core subunit MTR3): involved in, IDA PMID:15828860; IDA PMID:15935758; IDA PMID:17643380; IEA
- RRP43 (exosome non-catalytic core subunit RRP43): involved in, IDA PMID:15828860; IDA PMID:17643380; IBA; IEA
- RRP40 (exosome non-catalytic core subunit RRP40): involved in, IDA PMID:15828860; IDA PMID:17643380; IBA
- MTR4 (ATP-dependent RNA helicase MTR4): involved in, IDA PMID:15828860; IDA PMID:15935758; IDA PMID:17643380; IGI with GCD10 PMID:18000032
- DIS3 (exosome catalytic subunit DIS3): involved in, IGI with GCD10 PMID:15145828; IDA PMID:15828860; IDA PMID:15935758; IDA PMID:17643380; 1 more
- TRF5 (non-canonical poly(A) polymerase TRF5): involved in, IGI with PAP2 PMID:16431988; IEA
- RRP45 (exosome non-catalytic core subunit RRP45): involved in, IDA PMID:15828860; IDA PMID:17643380; IBA; IEA
- SKI6 (exosome non-catalytic core subunit SKI6): involved in, IDA PMID:15828860; IDA PMID:17643380; IEA
- RRP4 (exosome non-catalytic core subunit RRP4): involved in, IDA PMID:15828860; IDA PMID:17643380; IBA
- AIR1 (TRAMP complex RNA-binding subunit): involved in, IDA PMID:15828860; IDA PMID:17643380; IBA
- RRP6 (exosome nuclease subunit RRP6): involved in, IDA PMID:15828860; IGI with PAP2 PMID:18456844; IBA
- PAP2 (non-canonical poly(A) polymerase PAP2): involved in, IGI with GCD10 PMID:15145828; IDA PMID:15828860; IDA PMID:15935758; IMP PMID:16431988; 3 more
- RRP46 (exosome non-catalytic core subunit RRP46): involved in, IDA PMID:15828860; IDA PMID:17643380; IEA

Identifier: GO:0071038
Parent terms: is a nuclear RNA surveillance; is a tRNA surveillance
